CD141+CLEC9A+ dendritic cell, Blood
Homo sapiens, CellMarker 2.0

Cell Ontology: CL:0002394
Papers: Single-cell RNA-seq reveals new types of human blood dendritic cells, monocytes, and progenitors. Science (New York, N.Y.) 2017 (PMID 28428369)
Tissue: Blood
Condition: normal

Marker genes (111):
- ACSS2 (acyl-CoA synthetase short chain family member 2): single-cell sequencing (PMID 28428369)
- ACTN1 (actinin alpha 1): single-cell sequencing (PMID 28428369)
- ADAM28 (ADAM metallopeptidase domain 28): single-cell sequencing (PMID 28428369)
- ANPEP (alanyl aminopeptidase, membrane): single-cell sequencing (PMID 28428369)
- APOL1 (apolipoprotein L1): single-cell sequencing (PMID 28428369)
- APOL3 (apolipoprotein L3): single-cell sequencing (PMID 28428369)
- ASAP1 (ArfGAP with SH3 domain, ankyrin repeat and PH domain 1): single-cell sequencing (PMID 28428369)
- ASB2 (ankyrin repeat and SOCS box containing 2): single-cell sequencing (PMID 28428369)
- AX747832: single-cell sequencing (PMID 28428369)
- B3GNT7 (UDP-GlcNAc:betaGal beta-1,3-N-acetylglucosaminyltransferase 7): single-cell sequencing (PMID 28428369)
- BATF3 (basic leucine zipper ATF-like transcription factor 3): single-cell sequencing (PMID 28428369)
- BCL6 (BCL6 transcription repressor): single-cell sequencing (PMID 28428369)
- BTLA (B and T lymphocyte associated): single-cell sequencing (PMID 28428369)
- C1orf21 (chromosome 1 open reading frame 21): single-cell sequencing (PMID 28428369)
- C1orf54 (chromosome 1 open reading frame 54): single-cell sequencing (PMID 28428369)
- CADM1 (cell adhesion molecule 1): single-cell sequencing (PMID 28428369)
- CAMK2D (calcium/calmodulin dependent protein kinase II delta): single-cell sequencing (PMID 28428369)
- CCND1 (cyclin D1): single-cell sequencing (PMID 28428369)
- CCSER1 (coiled-coil serine rich protein 1): reported as FAM190A; single-cell sequencing (PMID 28428369)
- CD38 (CD38 molecule): single-cell sequencing (PMID 28428369)
- CD40 (CD40 molecule): single-cell sequencing (PMID 28428369)
- CD59 (CD59 molecule (CD59 blood group)): single-cell sequencing (PMID 28428369)
- CD93 (CD93 molecule): single-cell sequencing (PMID 28428369)
- CLEC9A (C-type lectin domain containing 9A): single-cell sequencing (PMID 28428369)
- CLNK (cytokine dependent hematopoietic cell linker): single-cell sequencing (PMID 28428369)
- CPNE3 (copine 3): single-cell sequencing (PMID 28428369)
- CPVL (carboxypeptidase vitellogenic like): single-cell sequencing (PMID 28428369)
- CSRP1 (cysteine and glycine rich protein 1): single-cell sequencing (PMID 28428369)
- CTTNBP2NL (CTTNBP2 N-terminal like): single-cell sequencing (PMID 28428369)
- CYB5R3 (cytochrome b5 reductase 3): single-cell sequencing (PMID 28428369)
- CYP2E1 (cytochrome P450 family 2 subfamily E member 1): single-cell sequencing (PMID 28428369)
- DENND1B (DENN domain containing 1B): single-cell sequencing (PMID 28428369)
- DHRS3 (dehydrogenase/reductase 3): single-cell sequencing (PMID 28428369)
- DNASE1L3 (deoxyribonuclease 1L3): single-cell sequencing (PMID 28428369)
- DPP4 (dipeptidyl peptidase 4): single-cell sequencing (PMID 28428369)
- DSE (dermatan sulfate epimerase): single-cell sequencing (PMID 28428369)
- DST (dystonin): single-cell sequencing (PMID 28428369)
- DUSP10 (dual specificity phosphatase 10): single-cell sequencing (PMID 28428369)
- DUSP2 (dual specificity phosphatase 2): single-cell sequencing (PMID 28428369)
- EHD4 (EH domain containing 4): single-cell sequencing (PMID 28428369)
- ELOVL5 (ELOVL fatty acid elongase 5): single-cell sequencing (PMID 28428369)
- ENPP1 (ectonucleotide pyrophosphatase/phosphodiesterase 1): single-cell sequencing (PMID 28428369)
- FAM135A (family with sequence similarity 135 member A): single-cell sequencing (PMID 28428369)
- FCRL6 (Fc receptor like 6): single-cell sequencing (PMID 28428369)
- FHIP1B (FHF complex subunit HOOK interacting protein 1B): reported as FAM160A2; single-cell sequencing (PMID 28428369)
- FLT3 (fms related receptor tyrosine kinase 3): single-cell sequencing (PMID 28428369)
- FNBP1 (formin binding protein 1): single-cell sequencing (PMID 28428369)
- FUCA1 (alpha-L-fucosidase 1): single-cell sequencing (PMID 28428369)
- GCSAM (germinal center associated signaling and motility): reported as GCET2; single-cell sequencing (PMID 28428369)
- GSTM4 (glutathione S-transferase mu 4): single-cell sequencing (PMID 28428369)
- GYPC (glycophorin C (Gerbich blood group)): single-cell sequencing (PMID 28428369)
- HAVCR2 (hepatitis A virus cellular receptor 2): single-cell sequencing (PMID 28428369)
- HLA-DOB (major histocompatibility complex, class II, DO beta): single-cell sequencing (PMID 28428369)
- HLA-DPA1 (major histocompatibility complex, class II, DP alpha 1): single-cell sequencing (PMID 28428369)
- HLA-DPB1 (major histocompatibility complex, class II, DP beta 1): single-cell sequencing (PMID 28428369)
- HLA-DPB2 (major histocompatibility complex, class II, DP beta 2 (pseudogene)): single-cell sequencing (PMID 28428369)
- HLA-DQB1 (major histocompatibility complex, class II, DQ beta 1): reported as HLA-DQB; single-cell sequencing (PMID 28428369)
- ID2 (inhibitor of DNA binding 2): single-cell sequencing (PMID 28428369)
- IDO1 (indoleamine 2,3-dioxygenase 1): single-cell sequencing (PMID 28428369)
- IDO2 (indoleamine 2,3-dioxygenase 2): single-cell sequencing (PMID 28428369)
- INF2 (inverted formin 2): single-cell sequencing (PMID 28428369)
- KCNK6 (potassium two pore domain channel subfamily K member 6): single-cell sequencing (PMID 28428369)
- KIF16B (kinesin family member 16B): single-cell sequencing (PMID 28428369)
- LACC1 (laccase domain multifunctional purine nucleosidase 1): single-cell sequencing (PMID 28428369)
- LGALS2 (galectin 2): single-cell sequencing (PMID 28428369)
- LIMA1 (LIM domain and actin binding 1): single-cell sequencing (PMID 28428369)
- LMNA (lamin A/C): single-cell sequencing (PMID 28428369)
- LOC541471: single-cell sequencing (PMID 28428369)
- LRRC18 (leucine rich repeat containing 18): single-cell sequencing (PMID 28428369)
- MTERF2 (mitochondrial transcription termination factor 2): reported as MTERFD3; single-cell sequencing (PMID 28428369)
- NAV1 (neuron navigator 1): single-cell sequencing (PMID 28428369)
- NCALD (neurocalcin delta): single-cell sequencing (PMID 28428369)
- NDRG2 (NDRG family member 2): single-cell sequencing (PMID 28428369)
- NET1 (neuroepithelial cell transforming 1): single-cell sequencing (PMID 28428369)
- OSBPL3 (oxysterol binding protein like 3): single-cell sequencing (PMID 28428369)
- PAFAH1B3 (platelet activating factor acetylhydrolase 1b catalytic subunit 3): single-cell sequencing (PMID 28428369)
- PALM2AKAP2 (PALM2 and AKAP2 fusion): reported as PALM2; single-cell sequencing (PMID 28428369)
- PDE4DIP (phosphodiesterase 4D interacting protein): single-cell sequencing (PMID 28428369)
- PDLIM1 (PDZ and LIM domain 1): single-cell sequencing (PMID 28428369)
- PDLIM7 (PDZ and LIM domain 7): single-cell sequencing (PMID 28428369)
- PIK3CB (phosphatidylinositol-4,5-bisphosphate 3-kinase catalytic subunit beta): single-cell sequencing (PMID 28428369)
- PLCD1 (phospholipase C delta 1): single-cell sequencing (PMID 28428369)
- PPA1 (inorganic pyrophosphatase 1): single-cell sequencing (PMID 28428369)
- PPM1H (protein phosphatase, Mg2+/Mn2+ dependent 1H): single-cell sequencing (PMID 28428369)
- PPM1M (protein phosphatase, Mg2+/Mn2+ dependent 1M): single-cell sequencing (PMID 28428369)
- PRELID2 (PRELI domain containing 2): single-cell sequencing (PMID 28428369)
- PTK2 (protein tyrosine kinase 2): single-cell sequencing (PMID 28428369)
- RAB11FIP4 (RAB11 family interacting protein 4): single-cell sequencing (PMID 28428369)
- RGS10 (regulator of G protein signaling 10): single-cell sequencing (PMID 28428369)
- SCARF1 (scavenger receptor class F member 1): single-cell sequencing (PMID 28428369)
- SHTN1 (shootin 1): reported as KIAA1598; single-cell sequencing (PMID 28428369)
- SLAMF7 (SLAM family member 7): single-cell sequencing (PMID 28428369)
- SLAMF8 (SLAM family member 8): single-cell sequencing (PMID 28428369)
- SLC24A4 (solute carrier family 24 member 4): single-cell sequencing (PMID 28428369)
- SLC66A1 (solute carrier family 66 member 1): reported as PQLC2; single-cell sequencing (PMID 28428369)
- SLC9A9 (solute carrier family 9 member A9): single-cell sequencing (PMID 28428369)
- SNX22 (sorting nexin 22): single-cell sequencing (PMID 28428369)
- SNX3 (sorting nexin 3): single-cell sequencing (PMID 28428369)
- STX3 (syntaxin 3): single-cell sequencing (PMID 28428369)
- TGM2 (transglutaminase 2): single-cell sequencing (PMID 28428369)
- THBD (thrombomodulin): single-cell sequencing (PMID 28428369)
- TLR10 (toll like receptor 10): single-cell sequencing (PMID 28428369)
- TMEM14A (transmembrane protein 14A): single-cell sequencing (PMID 28428369)
- TRERF1 (transcriptional regulating factor 1): single-cell sequencing (PMID 28428369)
- VAC14 (VAC14 component of PIKFYVE complex): single-cell sequencing (PMID 28428369)
- VAV3 (vav guanine nucleotide exchange factor 3): single-cell sequencing (PMID 28428369)
- WDFY4 (WDFY family member 4): single-cell sequencing (PMID 28428369)
- WFDC21P (WAP four-disulfide core domain 21, pseudogene): single-cell sequencing (PMID 28428369)
- WHAMMP3 (WHAMM pseudogene 3): single-cell sequencing (PMID 28428369)
- XCR1 (X-C motif chemokine receptor 1): single-cell sequencing (PMID 28428369)
- ZNF366 (zinc finger protein 366): single-cell sequencing (PMID 28428369)
